Organism: Danio rerio
Source: ZFIN single-gene phenotypes, by affected structure or process
Aspect: biological process

Genes whose perturbation gives this phenotype (1):
- pax2a (paired box 2a): (process quality) pax2a<tu29a/tu29a> ZDB-PUB-980916-4

Phenotype: midbrain-hindbrain boundary initiation
The regionalization process that gives rise to the midbrain-hindbrain boundary. The midbrain-hindbrain domain of the embryonic brain is comprised of the mesencephalic vesicle and the first rhombencephalic vesicle at early somitogenesis stages. An organizing center at the boundary patterns the midbrain and hindbrain primordia of the neural plate.
Identifier: GO:0021547
Synonyms: MHB biosynthesis; MHB formation; midbrain-hindbrain boundary biosynthesis; midbrain-hindbrain boundary formation
Parent terms: is a regionalization; is a formation of anatomical boundary; part of neural plate anterior/posterior regionalization; part of midbrain-hindbrain boundary development
